Golgi organization
Arabidopsis thaliana, Gene Ontology annotations

A process that is carried out at the cellular level which results in the assembly, arrangement of constituent parts, or disassembly of the Golgi apparatus.

Identifier: GO:0007030
Synonyms: Golgi apparatus organization; Golgi organisation
Parent terms: is a organelle organization; part of endomembrane system organization
Child terms with annotated genes: vesicle fusion with Golgi apparatus (5)
Aspect: biological process
Evidence codes: IBA biological aspect of ancestor; IEA electronic annotation; IGI genetic interaction; IMP mutant phenotype; ISS sequence or structural similarity

Genes annotated directly (19):
- AT1G09330 (golgi apparatus membrane protein-like protein ECHIDNA protein): involved in, IMP PMID:21512130
- AT1G31780 (oligomeric golgi complex subunit): acts upstream of or within, IMP PMID:32499114 | involved in, IBA
- AT1G73430 (sec34-like family protein): acts upstream of or within, IMP PMID:27448097
- AT4G24840 (oligomeric golgi complex subunit-like protein): involved in, IEA; IBA
- AT5G11980 (conserved oligomeric Golgi complex component-related / COG complex component-like protein): acts upstream of or within, IMP PMID:27448097
- ERMO2 (Sec23/Sec24 protein transport family protein): acts upstream of or within, IMP PMID:25315606 | involved in, IMP PMID:19933202
- EYE (conserved oligomeric Golgi complex component-related / COG complex component-like protein): acts upstream of or within, IMP PMID:18422605 | involved in, IBA
- GC1: involved in, IEA; IBA
- GC2 (golgin Putative 2): involved in, IEA; IBA
- GC4 (golgin Putative 4): acts upstream of or within, ISS PMID:18182439 | involved in, IBA
- GDAP1 (GRIP-related ARF-binding domain-containing protein 1): acts upstream of or within, ISS PMID:18182439 | involved in, IBA
- NSF (AAA-type ATPase family protein): involved in, IMP PMID:29398689
- SEC22 (Synaptobrevin family protein): involved in, IMP PMID:21205036
- SERK1 (somatic embryogenesis receptor-like kinase 1): acts upstream of or within, IGI with AGD5 PMID:20230490
- SYP41 (syntaxin of plants 41): involved in, IMP PMID:11739776; IEA
- SYP42 (syntaxin of plants 42): acts upstream of or within, IGI with SYP43 PMID:22307646 | involved in, IMP PMID:11739776; IEA
- SYP43 (syntaxin of plants 43): acts upstream of or within, IGI with SYP42 PMID:22307646 | involved in, IMP PMID:11739776; IEA
- TUF (vacuolar ATP synthase subunit E1): acts upstream of or within, IMP PMID:15610355
- VHA-A (vacuolar ATP synthase subunit A): acts upstream of or within, IMP PMID:15610354

Genes annotated directly: involved in, IBA (13):
- AT2G03040 (emp24/gp25L/p24 family/GOLD family protein)
- AT1G26690 (emp24/gp25L/p24 family/GOLD family protein)
- AT3G10780 (emp24/gp25L/p24 family/GOLD family protein)
- AT1G57620 (emp24/gp25L/p24 family/GOLD family protein)
- AT1G69460 (emp24/gp25L/p24 family/GOLD family protein)
- p24beta2 (emp24/gp25L/p24 family/GOLD family protein)
- AT1G09580 (emp24/gp25L/p24 family/GOLD family protein)
- AT3G29070 (emp24/gp25L/p24 family/GOLD family protein)
- p24delta5 (emp24/gp25L/p24 family/GOLD family protein)
- AT1G14010 (emp24/gp25L/p24 family/GOLD family protein)
- AT4G02030 (Vps51/Vps67 family (components of vesicular transport) protein)
- AT3G22845 (emp24/gp25L/p24 family/GOLD family protein)
- AT2G03290 (emp24/gp25L/p24 family/GOLD family protein)

Further genes annotated to more specific terms (4):
- AT2G36300 (Integral membrane Yip1 family protein)
- AT3G52760 (Integral membrane Yip1 family protein)
- AT5G52270 (SNARE-like superfamily protein)
- GC6 (golgin Putative 6)
